Organism: Homo sapiens
Source: ChEA3 tissue library, cervix
Content: genes co-expressed with the factor in samples of this tissue

Co-expressed genes (300):
GU182360.3, CTD-2014N11.3, OR10H2, TCP11X1, CTBP2P6, TRIM51, CCDC185, AKAIN1, ASCL4, ADAD1, OR52J2P, GSTA2, KIR3DP1, ADRA2A, KCNH1, HMX3, EN1, CHEK2P3, RP11-17M15.4, AE000658.25, TAS1R2, OR51T1, RBMY1HP, RP4-801G22.3, OR2T3,
TRBV8-2, RP11-288D15.1, DPPA5, FAM47C, CYP2A7P1, SPATA31A3, APCS, URAD, CHST8, SOX1, MARK2P13, CSN1S1, USP17L22, HMX2, GSTA7P, MOS, NF1P6, TRIM42, RP11-314N2.2, FGF6, GEMIN8P3, OR2T35, TRAV10, RP4-614C10.3, UGT1A9,
ACKR3, FSCB, OR1P1, LCE2B, AP000859.4, DAZ4, DEFB117, DEFB128, E2F6P2, IGLVIV-64, NDUFA5P7, OR10K1, OR12D1, OR2Y1, OR7E85P, RP11-12N13.2, RP11-483E23.3, SLC9B1P1, UBE2DNL, RP11-583F24.3, FAM47B, OR4N5, RP11-511P7.4, TAAR6, TRGJP1,
OR2M5, SSTR4, REXO1L6P, RP11-81M19.1, FOXQ1, MBD3L4, MTATP6P21, RP11-474L11.3, SCGB1D1, OR1E1, AC092170.1, OR1N2, AC114783.1, RP11-358N4.6, RP11-31H15.2, OR51G2, KRTAP10-3, KB-1183D5.16, OR5J2, OR4C5, OR13G1, GNL2P1, CTD-2049O17.1, CT47B1, TRIM64,
C5orf46, OR2M3, OR5H15, NF1P11, CRLF1, SOX14, RP11-702C7.1, GTF2IP8, RP11-126O22.6, RP11-126O22.2, OR5L2, RP4-725G10.4, RP11-126O22.9, RP11-351I21.6, TMEM114, CT47A1, RP11-101B14.1, USP17L9P, SEPTIN7P4, GU182355.5, ARSH, RP11-144C9.1, KB-67B5.12, RP11-432M8.11, RP11-378I6.3,
CCND3, GKN3P, NPAS4, TRBV25OR9-2, OR6C68, SPATA31D1, LYPLA2P3, TMEM59L, RP5-905H7.7, OR2AM1P, RPL12P30, CDK5P1, CTD-2533K21.3, GOLGA6L11P, SMR3B, TRAPPC13P1, MYH7, RP11-552E4.2, TBC1D3P7, NIPA2P5, RP1-191J18.65, SULT1C3, NOTCH2P1, NF1P1, RP11-25P11.2,
MRE11P1, UGT1A8, RP11-126O22.3, CASR, TARS2P1, UMOD, RTL3, RP11-3B7.7, GS1-590J6.2, ADAM20P2, RP11-344A7.1, SGO1P2, XXBAC-BPG118E17.10, RP11-564C24.1, AC137675.1, BCRP9, CTD-2613O8.1, FABP9, HSPA8P17, KRTAP26-1, LCE4A, NDUFS5P6, OR51A9P, RP11-432M8.3, RP11-983C2.1,
RP3-431C21.1, LALBA, HCFC2P1, AC019185.2, KIR3DL3, OR9Q2, OR2L3, IGLV3-17, CARTPT, UGT2B25P, LINC03043, RP5-925F19.1, TDRD5, OPN1LW, FEM1AP2, RPL36AP6, ISG15, EIF4A3P1, OR4F6, RP1-62D2.4, MTCO2P20, RP11-164A6.1, BX842568.4, CYCSP41, MBD3L3,
KRT71, MEPE, RP11-355B11.1, HTRA3, FLNA, RP11-276H19.4, ACTR3BP3, LRFN2, GSX2, LDHAL6DP, USP17L6P, RP11-136I14.3, OR51H2P, UNC93B8, CRYGB, FRG2FP, KRT127P, FEM1AP3, AC008746.9, OR51A6P, ELOCP32, FAM90A23, RP11-367J7.4, TBX15, MARCHF11,
USP17L14P, CTA-369K23.1, AC087499.7, SLCO1B1, OR7E115P, LACRT, ESPNL, CRYBB1, OLIG3, FDX1P2, HS6ST3, DUX4L16, IGKV1D-42, OR4X1, TMEM225, OR13F1, RPS20P23, AC068042.1, ENPP7P11, OR7E108P, TSPY2, OR6C1, RP5-1003J2.4, OR56A1, RP11-798K23.3,
MEIS3P1, COX4I2, AC007064.29, KRTAP21-2, NDUFA12P1, OR4A47, OR7C2, RP11-599B13.6, RPL22P5, UBTFL7, RP11-46B11.2, GPR33, CDX2, C6, C1orf185, FOXE1, LHX9, PCDHAC2, RP11-472F14.4, RPL39P18, NF1P9, PRSS3P5, NGF, FMO7P, PROC,
RP11-432M8.2, RP11-432M8.5, OR7C1, ADAMTS8, KIR2DL5B, CES5A, RP1-212G6.4, GPC1, EPHX1, HSPE1P19, IFNL3P1, UGT3A2, OR1B1, LPA, USP17L23, RPL29P28, INSM1, GAPDHP47, GRM8, RPL23AP45, TRAV29DV5, SPATA31E3P, TRAV1-1, MTND4P29, SPINK6

Transcription factor: SOHLH1 (spermatogenesis and oogenesis specific basic helix-loop-helix 1)
